# prechordal plate formation

Organism: Danio rerio
Source: Gene Ontology annotations
Aspect: biological process
Evidence codes: IGI genetic interaction; IMP mutant phenotype

The formation of the prechordal plate. The prechordal plate is a thickening of the endoderm at the cranial end of the primitive streak formed by the involution of Spemann's organizer cells. The prechordal plate and the notochord induce the formation of the neural plate from the overlying ectodermal cells.

Genes annotated directly (5):
- foxh1 (forkhead box H1): acts upstream of or within, IMP PMID:21637786
- pitx2 (paired-like homeodomain 2): acts upstream of or within, IGI with ZFIN:ZDB-GENO-070530-2 PMID:10662647; IGI with ZFIN:ZDB-GENO-080110-7 PMID:10662647; IGI with ZFIN:ZDB-GENO-100714-1 PMID:10662647; IGI with ZFIN:ZDB-GENO-980202-1029 PMID:10662647; 2 more
- rnf111 (ring finger protein 111): acts upstream of or within, IMP PMID:25619648
- tdgf1 (teratocarcinoma-derived growth factor 1): acts upstream of or within, IMP PMID:9007236; IMP PMID:9053309
- vsx1 (visual system homeobox 1 homolog, chx10-like): acts upstream of or within, IMP PMID:25150888

Identifier: GO:0021501
Parent terms: is a anatomical structure formation involved in morphogenesis; part of nervous system development
